Organism: Homo sapiens
Source: Gene Ontology annotations
Aspect: cellular component
Evidence codes: IDA direct assay; IEA electronic annotation; NAS non-traceable author statement; TAS traceable author statement

Genes annotated directly (5):
- COL11A1: part of, NAS PMID:10486316; NAS PMID:17876790; IDA PMID:3182841; IEA
- COL11A2: part of, NAS PMID:17876790; NAS PMID:7859284; NAS PMID:8838804
- COL5A2: part of, NAS PMID:17876790; TAS PMID:21421911
- COL5A1: part of, TAS PMID:20705069; IEA
- COL2A1: part of, NAS PMID:17876790; IDA PMID:7642541

GO term: collagen type XI trimer
A collagen heterotrimer containing type XI and type II alpha chains in alpha1(XI) alpha2(XI) alpha1(II) trimers; type XI collagen triple helices associate to form fibrils.
Identifier: GO:0005592
Parent terms: is a fibrillar collagen trimer
